Organism: Sus scrofa
Source: Gene Ontology annotations
Aspect: biological process
Evidence codes: IMP mutant phenotype

Genes annotated directly (1):
- ARHGEF2 (Rho/Rac guanine nucleotide exchange factor 2): involved in, IMP (has input ADAM17) PMID:23389627

GO term: positive regulation of metalloendopeptidase activity
Any process that activates or increases the frequency, rate or extent of metalloendopeptidase activity.
Identifier: GO:1904685
Synonyms: up regulation of metalloendopeptidase activity; up-regulation of metalloendopeptidase activity; upregulation of metalloendopeptidase activity
Parent terms: is a positive regulation of endopeptidase activity; is a positive regulation of metallopeptidase activity
